Gene set: PMC10308639-12951 2023 1959 MOESM12 ESM.xlsx-Sheet1-Co-up-regulated Proteins
Species: Homo sapiens
Database: Enrichr library Rummagene signatures
Study: PMC10308639
Set type: gene sets mined from supplementary tables of open-access papers
Resource: https://rummagene.com/

Labelled up (19):
- AIF1L (allograft inflammatory factor 1 like)
- ARMH3 (armadillo like helical domain containing 3)
- ASPM (assembly factor for spindle microtubules)
- GALNT16 (polypeptide N-acetylgalactosaminyltransferase 16)
- GNG10 (G protein subunit gamma 10)
- H1-2 (H1.2 linker histone, cluster member)
- HBA1 (hemoglobin subunit alpha 1)
- HBA2 (hemoglobin subunit alpha 2)
- KANSL3 (KAT8 regulatory NSL complex subunit 3)
- MUC15 (mucin 15, cell surface associated)
- PARVB (parvin beta)
- PLA2G2D (phospholipase A2 group IID)
- RICTOR (RPTOR independent companion of MTOR complex 2)
- RNF31 (ring finger protein 31)
- ROMO1 (reactive oxygen species modulator 1)
- SLC9B2 (solute carrier family 9 member B2)
- THBS1 (thrombospondin 1)
- UBE2G2 (ubiquitin conjugating enzyme E2 G2)
- ZBTB40 (zinc finger and BTB domain containing 40)
